GO term: positive regulation of acute inflammatory response to non-antigenic stimulus
Species: Macaca mulatta
Database: Gene Ontology annotations
Description: Any process that activates or increases the frequency, rate, or extent of an acute inflammatory response to a non-antigenic stimulus.
Identifier: GO:0002879
Synonyms: up regulation of acute inflammatory response to non-antigenic stimulus; up-regulation of acute inflammatory response to non-antigenic stimulus; upregulation of acute inflammatory response to non-antigenic stimulus
Parent terms: is a positive regulation of acute inflammatory response; is a regulation of acute inflammatory response to non-antigenic stimulus
Regulates: positively regulates acute inflammatory response to non-antigenic stimulus
Aspect: biological process
Evidence codes: IEA electronic annotation

Genes annotated directly (2):
- FFAR2 (free fatty acid receptor 2): involved in, IEA
- LOC708732 (free fatty acid receptor 3): involved in, IEA
